# decreased respiratory epithelial chloride transmembrane transport

Organism: Rattus norvegicus
Source: Rat Genome Database, Mammalian Phenotype annotations

decrease in the directed movement of a chloride from one side of the respiratory epithelial cell membrane to the other

Genes whose perturbation gives this phenotype (1):
- Cftr (CF transmembrane conductance regulator): PMID:31942562

Identifier: MP:0014028
Synonyms: reduced respiratory epithelial chloride transmembrane transport
Parent terms: is a abnormal respiratory epithelial chloride transmembrane transport
